Organism: Escherichia coli K-12
Source: Gene Ontology annotations
Aspect: molecular function
Evidence codes: IBA biological aspect of ancestor; IDA direct assay; IEA electronic annotation

Genes annotated directly (1):
- dxs: enables, IDA PMID:9371765; IDA PMID:9482846; IEA; IBA

GO term: 1-deoxy-D-xylulose-5-phosphate synthase activity
Catalysis of the reaction: D-glyceraldehyde 3-phosphate + H+ + pyruvate = 1-deoxy-D-xylulose 5-phosphate + CO2.
Identifier: GO:0008661
Synonyms: 1-deoxy-D-xylulose-5-phosphate pyruvate-lyase (carboxylating) activity; 1-deoxyxylulose-5-phosphate synthase activity; DOXP synthase activity; DXP-synthase activity
Parent terms: is a transketolase or transaldolase activity
